CTD Gene-Chemical Interactions
Organism: Homo sapiens
Source: Harmonizome
Chemical-gene interactions curated from literature

tris(2-carboxyethyl)phosphine: AS3MT, NEIL1, SLC34A1, TXN, TXN2
ethylene glycol monohexyl ether: ADH4
triforine: NR1I2
  A member of the class of N-alkylpiperazines in which the two amino groups of piperazine are replaced by 1-formamido-2,2,2-trichloroethyl groups. A fungicide active against a range of diseases including powdery mildew, scab and rust. (Chemical Entities of Biological Interest Ontology, CHEBI_9715)
afloqualone: UGT1A3, UGT1A4
EUK-172: BAX, BCL2, CASP3, FOXO1
BIX 02189: ATF1, CREB1, FOS, MAPK7, PARP1
FR 180204: NR3C2
mipomersen: APOB
SB 222200: DRD1
Semustine: BIRC2, SLC22A2
  An organochlorine compound that is urea in which the two hydrogens on one of the amino groups are replaced by nitroso and 2-chloroethyl groups and one hydrogen from the other amino group is replaced by a 4-methylcyclohexyl group. (Chemical Entities of Biological Interest Ontology, CHEBI_6863)
dibromodiphenyl ether: ESR1, SERPINA7, TTR
acetaminophen cysteine: GGT1
Trifluperidol: KCNH2
imidaprilat: AGT, PRKCA
nobiletin: ASNS, CYP1A1, CYP1A2, DDIT3, MMP7, TXNIP
  A flavonoid that has formula C21H22O8. (Chemical Entities of Biological Interest Ontology, CHEBI_7602)
ICI D2138: ALOX5
phenylglycidyl ether: NFE2L2
  An aromatic ether that has formula C9H10O2. (Chemical Entities of Biological Interest Ontology, CHEBI_82367)
tetrabutylammonium: SLC22A1, SLC47A1
  A quaternary ammonium ion that has formula C16H36N. (Chemical Entities of Biological Interest Ontology, CHEBI_45825)
rosemary oil: ICAM1, TNF
Thiophanate: ALB, CYP1A1, CYP1A2, CYP2E1
  A member of the class of thioureas that is the diethyl ester of (1,2-phenylenedicarbamothioyl)biscarbamic acid. A fungicide effective against a broad spectrum of diseases in fruit, vegetables, turf and other crops including eyespot, scab, powdery mildew and grey mould. (Chemical Entities of Biological Interest Ontology, CHEBI_82060)
aranidipine: ABCA1, CYP1A2
SR 11237: NR2F1, PPARG, RARB, RXRA
SB 225002: CXCL1, CXCL8, CXCR2, MMP9, MPO
Antipsychotic Agents: AVP, HSPG2, INSIG2, TNF
  Antipsychotic drugs are agents that control agitated psychotic behaviour, alleviate acute psychotic states, reduce psychotic symptoms, and exert a quieting effect. (Chemical Entities of Biological Interest Ontology, CHEBI_35476)
ICI 192605: ITGAM, SELP
CJX1, amlodipine derivative: ABCB1
alternariol monomethyl ether: AHR, ARNT, CASP3, CASP9, CYP1A1, NFE2L2
  An organic molecular entity that has formula C15H24O5. (Chemical Entities of Biological Interest Ontology, CHEBI_68783)
AM 281: IDO1, MAPK1
glaucine: ABCB1
  An isoquinoline alkaloid that has formula C21H25NO4. (Chemical Entities of Biological Interest Ontology, CHEBI_5373)
arsenic triiodide: CASP3
